# dorsal motor nucleus of the vagus, right

Organism: Homo sapiens
Source: Harmonizome dataset Allen Brain Atlas Adult Human Brain Tissue Gene Expression Profiles
Set type: tissue
Association: gene-tissue associations by differential expression of gene across tissues
Measurement: gene expression by microarray

High expression (1240):
PRLH, TFPI, MYOZ3, CALCRL, TMEM132E, SCARA3, HOXA5, TAC1, SLC40A1, HOXB4, LOC100240735, KCNJ5, TBXA2R, SKAP2, IFI27, ADCYAP1, RGMB, CHP2, FST, PLSCR3, PRDM13, GRHL3, CDH1, NIBAN2, SLC16A3,
FADS2, HOXB3, PPP1R18, PRELID3A, DCAKD, ADAMTS9, NT5DC2, MYADM, AQP1, IFI27L2, ACTC1, HOXD3, TAGLN2, EEA1, RTBDN, PDLIM7, NPY2R, ADCY7, LAMA1, TFPI2, HOXA2, PRPH, HOXA3, IL17RD, ZC3HAV1,
SDCBP2, MAB21L3, EDNRB, CHRM4, ATMIN, FLJ12825, PLXNA3, HSPB9, HCRTR1, TUBB2B, AKR1C4, AKR1C1, CHRNA7, IL21R, LINC02381, MLPH, STX11, SLITRK6, STON1, HOXB2, FHIP2B, LSS, LPIN1, ARFRP1, ITIH1,
CRYGD, TMEFF2, HBE1, ANOS1, MAB21L2, PAMR1, GPR176, DPYSL3, KCTD20, CGB5, LPAR4, NCR2, TMEM255B, ZNF229, PDE5A, C16orf82, SERPINI2, DIRC1, VEZT, LRRC17, ATP7A, REEP1, STARD8, CBL, CEACAM16,
ZNF646, ANXA2P1, CMAHP, SKAP1, HOXA4, PDCD4-AS1, MSN, IRF9, PAX8, FLJ30901, AEBP1, PARVA, ARHGAP42, CPNE3, NR0B1, TKTL1, GPN1, C17orf107, VAT1, MXRA8, ABCD1, STARD4, THBD, TRPV2, SGSM1,
TFAP2A, SERPING1, CRCT1, SCN9A, ANGPT1, FRMPD1, LGALS1, PIF1, NICOL1, CD44, CIMIP2A, ANXA2, DBH, CRYZ, TMEM97, BAALC, SERPINB9P1, S100A4, SCUBE1, CA5B, LOC729680, APH1B, MANEAL, CLIC1, PLPP4,
LCN1, RRAS, HDGFL1, HOXB6, ATP8B3, ARL8B, NAV2, AMER1, SH3BP2, PERP, HIGD2B, GJA8, AHCYL1, C4A, RET, GCH1, MDFIC, TTC36, PALM3, PHF11, CCDC80, NMB, SPACA3, S100A10, RBAKDN,
PTGES, TRIM21, ANXA2P3, SLC50A1, RIGI, RCCD1, CRISPLD1, PRSS45P, FDPS, P4HA2, WNT5A, CCDC187, PLK3, CD99, NKAIN4, GFAP, SAMSN1, TRMT112, MLNR, SLC22A13, MAMLD1, TUBB8, SLC29A3, RFX2, OXR1,
CHP1, CABP4, CXCL8, HEY2, PDLIM4, APOBEC3F, C20orf173, TBX3, GTF2B, VSTM2B, S100A6, EPS8L1, SLC25A1, NRP2, RNF135, KIF21A, GSTM1, WDR49, DNAAF19, RUNX1, APLNR, BTN3A1, GSTM4, GABRE, CYB5R3,
MGAT4C, IDH1, PRR3, UCP2, CMIP, TUFT1, PML, CHRFAM7A, NFATC1, PSMB2, IFI6, C10orf105, DHCR7, VAV2, SLC22A3, MLC1, LOXL1, CNGA3, PLSCR4, GNA12, ITGB4, G6PC3, SDHAF3, RP2, GYG2,
IFI27L1, STAT1, MMUT, PTPN23, SLC44A2, CPXM2, MUC3B, LDLR, PSMD13, IFIT3, DENND2A, ZFYVE1, TRIM58, KLHDC7A, LDHA, PRXL2B, F2RL2, RAB22A, TMEM54, CHRNA3, TRIM25, ODAM, PDZD11, DUSP18, HSPB1,
PLCD1, PCDHA3, SHC1, PON3, MYO7A, HEATR5A, SEMG2, PTGER4, PARD3B, CCL5, MAPK3, GSTP1, KRTAP5-8, VANGL2, PCSK4, RTL8C, ZNF683, FAM174B, HMGA2, ARHGEF5, TMED8, EGF, CCL2, EIF2AK2, PRR13P3,
PRTG, SSUH2, FMO2, FLJ45482, MPZL1, DDX60L, LOC728392, PLEKHO2, S100A2, TMTC3, LRRN3, PHACTR2, ESYT1, TRIM36, C1R, FOXN3-AS1, GAFA1, SSX5, PHLDA2, HMGCS1, SHOC2, C1S, PCED1B, WNT4, ANG,
VAC14, ANO6, RANBP17, AKR1C3, NAGK, GPR45, ERBB2, GSTM2P1, TGFBR3, ADRA2A, ITPR2, CYP2U1, GHDC, DSC2, USP27X-DT, FXYD5, USP24, RAVER1, CRIM1, PLXNC1, LRRC61, HBZ, NCOA7, ACOX2, GRB10,
ST3GAL6, PMFBP1, UCHL1, VN1R2, COL22A1, GBP3, EPB41L3, ARHGDIA, DSTN, TAB2, MAFK, MTARC1, GNAS, DNAAF9, MSMO1, REXO2, FRZB, TMEM267, STAT3, ENTREP3, KRTAP17-1, SUSD2, CPAMD8, DOCK11, SMO,
LINC00310, SBSPON, IGHG2, EPDR1, SAMD9L, SLC25A48, TSPYL4, ECRG4, OR14A16, CDH2, CELF6, GYG1, FDFT1, TMEM35A, NANP, MOB3A, SMAD9, GPX3, LOC79160, CAAP1, TSG101, CD2, TXNL1, RFX4, GOLPH3L,
AIRE, GRAMD2B, ISOC2, CAP1, GLUD2, TSPAN3, FAM114A1, PYGL, TMEM255A, LPAR3, NXPH1, SMG6, PPM1N, OAS3, GLUD1, PLBD2, LCN12, GLTPD2, HOXA7, SLC43A2, KLHL21, RAB39A, TMEM231, OXTR, VMA21,
SLC41A2, FKBP9P1, CAPZA1, N4BP1, GNG4, LINC02907, FAABTP, TMEM176A, DLEC1, PAQR7, ZNF846, PCBD1, TMBIM6, PHYHD1, NME3, MASTL, COX6A2, MX1, CSTB, AHNAK2, MX2, KCND1, CNN3, CNTFR, RAB36,
FSTL3, H1-1, TRIM16, MDK, L3MBTL1, PLOD1, PNP, DDX6, PIRT, NDNF, BHLHE23, MYOZ1, APOL6, KIF26B, SLC22A4, MVK, KPNA1, TUBB7P, PDPN, RND3, KATNAL1, RSPO4, CDC27, TRIM69, TM9SF1,
SYNPO2L, RALA, ENTREP1, ZACN, S1PR3, TEAD1, SRY, FARSB, GABRQ, TEX26, DDX60, PSD4, FAM181B, AGT, RRAS2, SLC2A10, TXNRD1, CHAT, SYTL3, STIMATE, TUBBP6, AHNAK, CASP6, GPHB5, PEA15,
TMEM234, PIK3IP1, CST5, CSF1, STARD3NL, NPPC, DOK5, HMBOX1, INPP5D, NFE2, ECE2, RAB3GAP2, GSTM2, PTK7, SCN7A, GPR68, GJA1, CLCN6, CYSTM1, LINC00205, IFI44, NEK6, STBD1, MUL1, SPEF1,
VMO1, GNG12, VSIG10L, ACTL10, B3GNT8, CLTRN, DHRS2, TRIP12, DYNC1LI1, KIF7, CD151, ATP6V0E2-AS1, TGIF1, CFAP126, FER, MCUB, AK7, SCN4A, LOC100272217, CENPO, EFCAB3, POLR2C, PRMT2IP, PSME2, CIMAP1B,
CC2D1B, CLPSL1, ANKDD1A, IRAK1, ABHD16B, BTN3A2, CDC14A, LINC00339, ROBO3, AGTPBP1, BCL2, FAM120AOS, NCAM1, CYB561, FBXO30, MARVELD1, SNX31, INS, PLEC, BAG3, GLI1, CDC42, BEX1, GOLM1, FAM110D,
DLG5, TGIF2, TPPP3, NIPSNAP3A, ADCYAP1R1, XAF1, ME1, IFIT1, LOC439951, ADGRD2, CLIP3, YBX2, PLCD3, ACLY, LIX1, KXD1, RAD51, INTS5, ATOSB, IFI44L, ZPR1, WDR1, SCG2, FRMD3, TUSC1,
LDLRAD2, LOC100132062, LCA5L, KLB, GPR157, UBE2L6, WEE1, AMIGO2, SFTPC, FNDC3B, NRP1, H2AC12, BEX5, AP3M1, STMN2, LCE3B, XRCC6P5, LNPK, PRSS53, SVIL, LOC100129034, DMRTC1, FAM13B, LDHC, MRPL45P2,
BCDIN3D, DNAJC13, YIF1B, CDC50A, OAS2, VPS35, CD109, FAM219A, HOXB9, RBP1, TMEM176B, GLI2, KCTD10, MIER2, FLOT2, PRKAR2A, FAM8A1, SYNPO2, FBP1, USP11, CHRNA4, THBS4, ZMIZ1, WDR35, COL3A1,
ZBTB42, MAPRE1, ARMCX6, SPMIP8, CPEB1, BBOX1, GP1BA, VWA5A, BPIFB2, LOC100133211, MASP1, DARS1, TNMD, OR2W3, FGF13, GRTP1, BMPR1B, FAAH, PRKACA, TXLNA, CSNK1G3, SPOCK2, PRIMA1, C15orf62, TGFB1,
SERPINB9, TCN1, CSE1L, RTL8A, WARS1, CLASP1, SSC4D, CREB3L3, FADS1, ULK4P3, CAPRIN2, PRUNE2, SCGB1D1, AP1M1, SLC67A1, ENO4, KLHL14, VSIG1, ALK, EDIL3, CLDN16, PRR13, SGPP1, FNBP1L, MYBPC3,
SLC14A1, OGDH, SYT10, ABHD4, AVEN, SLC18B1, TCTN1, FABP5P3, PLEKHF2, DBI, FLJ38379, RAB10, RSAD2, SPRYD4, SQLE, TUBA1C, OCRL, DDC, CCND3, RRM2, G3BP1, CKAP4, DNALI1, DKFZp434L192, DBX2,
IL22RA2, TRIM61, SFRP4, RBMS1, SDC3, NUDT3, BHMT2, CD59, ZFHX3, CMTM3, KRTAP1-3, CDC16, VPS8, ESYT2, IMPG1, PPP1R3B, UTF1, VGF, KLF8, KLHDC8B, ITGA3, TNFRSF1A, PSKH2, SOX30, WDR48,
NPC1L1, SMIM10L2A, ASS1, PPDPF, APOL1, UPRT, ACAT2, SLC49A4, PODNL1, VCP, STMP1, SULT1C4, PCYOX1, LIAT1, KCNJ4, TAL2, ST8SIA2, NRAS, ELOB, NUPR1, AQP5, PPP1R10, SLC7A4, LRP4, MAGEB2,
PLAAT4, ENKUR, SLC9B2, PRMT2, JUND, ST6GALNAC2, NT5C2, CDH6, NPR2, SELE, C7, B3GALT4, TSPAN6, ZNF471, SCN3A, ZBED1, ATP1B2, FGD3, GAL, RUSC1-AS1, CYB5R1, TREX1, LUZP2, CHRNA9, IGF1R,
MIP, SLC25A33, ANKRD52, LOC729088, RNF217, FIBIN, IGF2, ARMCX1, LUM, APEX2, UBD, CARHSP1, JRKL, NPHP1, IFITM3, DGCR2, CTRB2, MESP2, CDRT4, USP5, LRRC72, EMB, IRF7, KNCN, TCTA,
GOLGA8IP, BCAM, NOTCH2, OLFM2, USP18, OTC, LHFPL7, MAST2, POU4F1, LFNG, SPINDOC, OR2T33, FIGN, RHOC, FLVCR1, ITGB3, F10, ZNF275, KRT4, CBARP, LMOD1, HAUS2, ARHGAP12, PGRMC2, SGSH,
FAM161B, TCP11L1, POGLUT1, TUBB, IL36A, NXN, FAM133A, SLC1A4, SALL3, DPH3, GTPBP3, RABIF, LILRB5, PAX8-AS1, DCTN4, JADE3, SERPINB1, BEND4, KLHL1, CC2D2B, NPAP1, MEAK7, HS3ST3B1, MAP1B, PDLIM5,
APOBEC3G, FUT6, PPY, SLC16A11, MCAM, CDS2, GNG5, SPIN4, LOC400750, BLVRA, ANKRD7, SHISA5, TMEM201, BNIP3, CABCOCO1, NUTF2, ACOT13, DPH3P1, MYOM1, PAPOLA, EMP3, FKBP9, HGSNAT, ALOX15B, AKAP13,
TMEM87B, INKA1, KCNN3, BEX3, LRP10, LCE5A, TTC22, IL27, SUSD1, FBN3, OR2T5, APOL2, FOXN4, TBC1D8, SCRN1, MFSD1, TEX2, ID4, DDIT4L, FOXM1, GNG8, FAM167A, PLSCR1, PGRMC1, PHETA2,
NT5E, GPX1, POGLUT3, S100A16, MPO, CENPW, PBXIP1, PRRX2, VEGFB, GMPR, DDR2, IL7R, NPHS1, ITGA7, UBE2Q2, UBE2L3, TBC1D19, C9orf50, LBH, RAB2B, ZNF558, DNAJB9, CD38, NCKAP1, DKKL1,
SACK1E, TUBB4B, SLC8B1, RB1, CALHM3, GLT8D1, ARSF, PYGO2, PSMC1, SNRPD2, FAIM, MMEL1, DKK2, TMEM150A, P3H2, NUDT10, CIRBP-AS1, PARP3, B3GAT2, F9, TCEAL7, PFN1P2, RADX, UBXN10, CNGA1,
EMILIN1, NLRP11, GLRA1, COG5, TZMP1, AIFM2, NOL3, ANO8, ITPRIPL2, INPP5K, NEDD1, POFUT2, MECOM, ZNF503, RABAC1, USP14, HORMAD1, HIF1A, IL17REL, DTX3L, ZFHX4, LRRC55, FAM111A, LY9, SLC4A1,
KCNA6, NRG1, DIRAS3, DNAAF3, TPGS2, ONECUT1, PPP1R11, SRL, TBC1D10C, FGF23, DCLK2, RIBC1, LINC00482, RAB21, HSD17B7, TH, PLEKHN1, ZEB1, PRR29, NTN1, HOXB-AS3, TMEM164, VASN, BLVRB, ACER1,
ARF4, TRUB1, CASKIN1, EDA, SNX20, SPPL2C, ELAVL2, FOXJ1, PBX3, EIF6, MMGT1, UBFD1, OR1K1, METAP1D, GJD3, LGALS7B, JAK3, TERT, MXRA7, YIPF5, NEIL2, MGC24103, ATP2C1, AP3S2, C16orf78,
PITHD1, ACOT9, SORD, THNSL2, C19orf25, PRDM5, ZDHHC24, JHY, RASSF9, SLC10A4, LOC100132306, EIF5A, UNC119B, PSMD12, ACTR3C, UBXN8, TUBB3, SEC31A, ADRA2C, DHTKD1, CERS1, LRRC8A, PPIP5K2, TEX56P, KLHL12,
LCE1A, ANTXR1, RIPK2, UBAP1L, SMTNL2, AXL, SCPEP1, CSN1S1, PCDH15, IFIT5, SLC7A11, LOC100288560, NSUN7, OGFOD1, LINC02694, CENPE, RAB18, YAP1, KIF26A, TKT, CYP51A1, ZCCHC12, SPANXN5, HSPA5, NATD1,
AK4, OSCAR, PTPN21, SOD1, ACTR1A, ERCC2, DSTNP3, CEL, ABCC11, CCNG1, XPNPEP2, KRTAP1-4, FYN, SMARCA1, EBF4, FTO, ARL17B, ALKAL2, ECE1, CFAP144P1, THUMPD3, ERCC6, SEMA6D, MAGEC2, PARP8,
PTPRU, CFI, RBMY1A1, FHL1, GBE1, CFAP90, LOC339803, CCDC191, ADH5, AMN, AZU1, PROC, TMEM263, GCFC2, PRDX6, PSMB4, INSL4, PRSS35, CNTROB, RPH3AL, IGDCC4, MAN1B1-DT, RTP2, SYNRG, HSD17B12,
MYORG, CRACD, CBX5, ZNF285, APOM, APOBEC3B, POU3F2, PLEKHG7, PIGC, CPSF2, AVPR2, C1RL, PTGER1, AMBN, TTC12, ALG3, MAP9, CIB2, SLC10A3, TMEM74, RFX1, LINC00671, GGT3P, NTPCR, OCLM,
CIMAP2, ABHD11, RAB42, LORICRIN, OSTM1, RSPH14, PTPN12, TMEM17, DNTTIP2, AVPR1A, PBDC1, OR2H2, HSPA13, DNM1P46, NTF4, NAP1L5, SOX21, PCDHB1, CPA4, ADIG, TYMP, SAMD9, ASNSD1, RNF19B, SLC5A3,
PLCXD3, TLN1, MINPP1, NDFIP1, OR2Y1, PHF12, SIGLEC7, ABCC1, NSUN4, ACADVL, RIOX1, TEX9, SPACA9, SHISA6, ANKRD50, OR4K1, LOC388849, CLDN7, DMWD, ATXN10, OSBPL8, LINC00886, CEP70, SLC17A3, CGNL1,
COMP, AK9, RNF213, THBS1, DYNLT3, ACHE, ATP6V0E1, GPRASP2, CCR10, IL17D, PARD6G, RHBDD3, SPDYC, MYOD1, NXF2

Low expression (368):
ESF1, SAMHD1, PIGB, IWS1, ZNF551, TRMT10B, ZNF326, GAS5, TSLIG1, SART1, RP9, MCCC1, HNRNPA3P1, REL, TBC1D31, DNAJC17, KLHL8, SURF2, HNRNPA3, LINC01205, BMI1, DDIT4, SEC14L1, HNRNPUL2, RBM41,
MIX23, PRMT9, C22orf39, WASH2P, CLK3, UTP3, LRRC39, TEF, SMG7, LMTK2, FRG1, RNF115, CCZ1, GTF2H1, POLR3GL, SFXN4, USE1, PROX1, RPAIN, GNMT, SLC6A8, IGF1, FBXO45, SPANXN2, MRPS18B,
COA3, AMMECR1, SLC25A5, MFAP3, MOGAT2, ZNF875, ZNF513, SEPTIN7P2, LUC7L3, ECSIT, ANKK1, SDCCAG8, ELMOD3, LRIF1, HAGH, PDE12, ZNF281, LOC285074, ZNF692, ARL16, NDUFS3, MITD1, ATP5MC1, AKAP1, SP5,
PER1, SIRT5, COPS7B, FAM135A, SF3B1, C7orf57, VCPKMT, MAP3K13, CHM, ENOPH1, TFAM, RPL5, TIAL1, KDM4A, DECR1, PDHA1, DDX41, RPL26, NDUFV1, STRBP, HNRNPU, CYCS, SLC25A5P1, GNA15, MYSM1,
FBXO48, ZBTB11, ZBED4, BNIP3L, TRMT13, NELFCD, KIN, PHPT1, HILPDA, DHRS11, ANP32A-IT1, UQCRC2, C6orf120, NUP54, KGD4, PLCL2, NF2, GAS7, NACA2, NPM1P39, CYC1, VAV3, PWP2, SDHAF1, SLC25A5-AS1,
HNRNPDL, NACA, COX4I1, TBC1D23, SLC4A7, MRPL16, RPL36AL, FANCA, NDUFAF1, CIPC, PRMT8, EVPL, PDXDC1, RPL31, SLC23A2, C1orf162, ATP5PO, ZNF143, STK31, RPS2P32, IL17RA, ZBTB17, MRPL18, MIS12, ZFP1,
TRUB2, TNNT1, VAPA, MYLIP, BIVM, PDSS2, MED30, MIER1, PPP1CC, GADD45B, ANP32A, CHN2, KIAA0319L, KREMEN1, WHAMM, SEPTIN7P9, SUPT5H, HDAC8, NAA40, NOA1, ATG3, HMGN3, SF3B2, MPLKIP, URB1,
MRPS5, XRCC1, ALAS1, CNPY2, CIDECP1, LOC148430, POLR2J4, RMND5A, SCAF8, TRIM28, TAF1D, PPIE, RAB3IP, FFAR4, DESI2, COX7A2, BZW2, RALGAPA2, SHPRH, HMG20A, PROSER1, OPCML, LAGE3P1, PCNT, CREB1,
BLTP2, SEC23B, LOC644006, B3GALNT2, PPARGC1A, MUS81, VTI1B, TIMM44, SF3A1, PAF1, COMMD3, ANGEL2, KHDRBS1, SULT1A4, GON4L, NSA2, SUGT1P4-STRA6LP-CCDC180, RMDN3, MTO1, DPH2, GOT1L1, RPL11, COQ5, SSR2, METTL25,
ZNF3, SIRT4, QRSL1, UBE3B, BACC1, SH2B3, ZNF354A, PWWP2A, MRPL39, TTC17, HERPUD2, TEX29, DHX29, TRAPPC11, DMAP1, NGDN, MPG, GDPD1, TIMM9, CHMP2A, CCDC144A, RPL38, WDR12, PUDP, UQCR10,
MT3, TARDBP, OR2L8, PPP4R2, DCAF13P3, MMACHC, NIBAN3, DEPDC4, RABGGTB, WRAP73, SNRPA1, RPS14, GPATCH3, RPL37A, ZFPM2, HCCS, CHCHD4, NDUFB9, MRPL53, KLHDC4, MRPL28, ZC3H18, PTP4A2, PHTF2, C3orf62,
PRIMPOL, THOC3, MGC27382, NTMT1, TIGD3, ARRDC1-AS1, ABCF1, SNW1, ADM5, CBLL1, DTNB, NOP2, PELI1, CYP4F35P, MAGOHB, ACADSB, RPL7L1, C5orf24, STX10, NDUFB2, HNRNPA1P60, RPL36A, CWC25, NUDT6, GABRB2,
COL11A2, PDHX, GEMIN2, DBF4, TMEM203, RNF5, SART3, FLCN, CCNI, SDHB, RPS2, RTN4IP1, CCDC43, RNASEH2B, ZNF567, PARL, KDM4B, FANCB, LTAP1, NDUFS6, RPF2, ATG10, PPWD1, MGAT4B, SNHG12,
TPCN2, RGL1, BLMH, LOC440180, NOSIP, CIDEC, FBXO28, CDKN2C, RIMS4, AIMP2, ZNF700, ZBED5, NRBF2, OIP5-AS1, CYB5R4, PRADC1, DEK, ANAPC11, NUP42, U2AF1L4, ING3, SRSF4, RPL29, COX7A1, LOC100287825,
LCE2D, NDUFA8, RPL21, FKBP3, SRSF7, HELB, UIMC1, GLRX, PCF11, YEATS4, COXFA4, NDUFB11, TRNT1, ABCF2, RPUSD4, CIART, MRM3, NDUFS8
